Regulation of nuclear SMAD2/3 signaling
Homo sapiens, Harmonizome dataset PID Pathways

Link: http://public.ndexbio.org/#/network/246aac04-6195-11e5-8ac5-06603eb7f303
Set type: pathway
Association: protein-pathway associations from curated pathways
Measurement: association by literature curation

Genes (80):
- CTBP1 (C-terminal binding protein 1)
- CDK4 (cyclin dependent kinase 4)
- DLX1 (distal-less homeobox 1)
- IRF7 (interferon regulatory factor 7)
- HNF4A (hepatocyte nuclear factor 4 alpha)
- FOXO1 (forkhead box O1)
- VDR (vitamin D receptor)
- GSC (goosecoid homeobox)
- SERPINE1 (serpin family E member 1)
- PIAS4 (protein inhibitor of activated STAT 4)
- SP1 (Sp1 transcription factor)
- JUN (Jun proto-oncogene, AP-1 transcription factor subunit)
- CDKN2B (cyclin dependent kinase inhibitor 2B)
- NKX2-5 (NK2 homeobox 5)
- RBBP4 (RB binding protein 4, chromatin remodeling factor)
- KAT2B (lysine acetyltransferase 2B)
- KAT2A (lysine acetyltransferase 2A)
- CREBBP (CREB binding lysine acetyltransferase)
- FOXO3 (forkhead box O3)
- CBFB (core-binding factor subunit beta)
- E2F4 (E2F transcription factor 4)
- TFE3 (transcription factor binding to IGHM enhancer 3)
- TCF3 (transcription factor 3)
- TGIF1 (TGFB induced factor homeobox 1)
- RUNX3 (RUNX family transcription factor 3)
- TFDP1 (transcription factor Dp-1)
- IL10 (interleukin 10)
- DCP1A (decapping mRNA 1A)
- SMAD2 (SMAD family member 2)
- COL1A2 (collagen type I alpha 2 chain)
- CEBPB (CCAAT enhancer binding protein beta)
- CDKN1A (cyclin dependent kinase inhibitor 1A)
- MYOD1 (myogenic differentiation 1)
- FOXH1 (forkhead box H1)
- HDAC2 (histone deacetylase 2)
- E2F5 (E2F transcription factor 5)
- EP300 (EP300 lysine acetyltransferase)
- NCOR1 (nuclear receptor corepressor 1)
- NR3C1 (nuclear receptor subfamily 3 group C member 1)
- ITGB5 (integrin subunit beta 5)
- CITED1 (Cbp/p300 interacting transactivator with ED-rich tail 1)
- SMAD4 (SMAD family member 4)
- FOXG1 (forkhead box G1)
- RBBP7 (RB binding protein 7, chromatin remodeling factor)
- SIN3B (SIN3 transcription regulator family member B)
- ZBTB17 (zinc finger and BTB domain containing 17)
- RUNX1 (RUNX family transcription factor 1)
- ATF2 (activating transcription factor 2)
- MYC (MYC proto-oncogene, bHLH transcription factor)
- SMAD3 (SMAD family member 3)
- IL5 (interleukin 5)
- CDK2 (cyclin dependent kinase 2)
- PIAS3 (protein inhibitor of activated STAT 3)
- ESR1 (estrogen receptor 1)
- MEF2C (myocyte enhancer factor 2C)
- GATA3 (GATA binding protein 3)
- FOXO4 (forkhead box O4)
- RUNX2 (RUNX family transcription factor 2)
- SAP18 (Sin3A associated protein 18)
- HDAC1 (histone deacetylase 1)
- SIN3A (SIN3 transcription regulator family member A)
- FOS (Fos proto-oncogene, AP-1 transcription factor subunit)
- ATF3 (activating transcription factor 3)
- AKT1 (AKT serine/threonine kinase 1)
- SAP30 (Sin3A associated protein 30)
- RBL1 (RB transcriptional corepressor like 1)
- MAX (MYC associated transcriptional regulator X)
- NCOA2 (nuclear receptor coactivator 2)
- SNIP1 (Smad nuclear interacting protein 1)
- SKI (SKI proto-oncogene)
- MED15 (mediator complex subunit 15)
- HSPA8 (heat shock protein family A (Hsp70) member 8)
- SMAD7 (SMAD family member 7)
- SP3 (Sp3 transcription factor)
- IFNB1 (interferon beta 1)
- CREB1 (cAMP responsive element binding protein 1)
- AR (androgen receptor)
- LAMC1 (laminin subunit gamma 1)
- NCOA1 (nuclear receptor coactivator 1)
- SKIL (SKI like proto-oncogene)
